GO term: R2TP complex
Species: Dictyostelium discoideum
Database: Gene Ontology annotations
Description: A highly conserved protein complex comprised of two ATP-dependent DNA helicases (Rvb1p and Rvb2p in yeast, Pontin52 and Reptin52 in humans), Pih1p in yeast or PIH1D1 in humans, and Tah1 in yeast or RPAP3 in humans. The complex associates with Hsp90 and is thought to have a role in assembly of large protein or protein/nucleic acid complexes. In this role it is involved in multiple processes such as box C/D snoRNP biogenesis, phosphatidylinositol-3 kinase-related protein kinase (PIKK) signaling, RNA polymerase II assembly, and others.
Identifier: GO:0097255
Parent terms: is a protein-containing complex
Aspect: cellular component
Evidence codes: IBA biological aspect of ancestor

Genes annotated directly (2):
- rvb1 (AAA ATPase domain-containing protein): part of, IBA
- rvb2 (AAA ATPase domain-containing protein): part of, IBA
